Organism: Homo sapiens
Source: miEAA, miRPathDB GO Molecular function mature

microRNAs (3):
- hsa-miR-93-3p
- hsa-miR-4641
- hsa-miR-185-3p

microRNA set: ATP-dependent protein binding
